# regulation of bone resorption

Organism: Danio rerio
Source: Gene Ontology annotations
Aspect: biological process
Evidence codes: IMP mutant phenotype

Any process that modulates the frequency, rate or extent of bone tissue loss (resorption).

Genes annotated directly (1):
- lrp5 (low density lipoprotein receptor-related protein 5): acts upstream of or within, IMP PMID:36120446

Further genes annotated to more specific terms (3):
- gpr137ba (G protein-coupled receptor 137Ba)
- tmem64 (transmembrane protein 64)
- tnfrsf11a (tumor necrosis factor receptor superfamily, member 11a, NFKB activator)

Identifier: GO:0045124
Parent terms: is a regulation of bone remodeling
Regulates: regulates bone resorption
Child terms with annotated genes: negative regulation of bone resorption (1); positive regulation of bone resorption (2)
